Gene list: CDKN2C
Species: Homo sapiens
Database: Harmonizome dataset Pathway Commons Protein-Protein Interactions
Description: cyclin-dependent kinase inhibitor 2C (p18, inhibits CDK4). The protein encoded by this gene is a member of the INK4 family of cyclin-dependent kinase inhibitors. This protein has been shown to interact with CDK4 or CDK6, and prevent the activation of the CDK kinases, thus function as a cell growth regulator that controls cell cycle G1 progression. Ectopic expression of this gene was shown to suppress the growth of human cells in a manner that appears to correlate with the presence of a wild-type RB1 function. Studies in the knockout mice suggested the roles of this gene in regulating spermatogenesis, as well as in suppressing tumorigenesis. Two alternatively spliced transcript variants of this gene, which encode an identical protein, have been reported. [provided by RefSeq, Jul 2008] (NCBI Entrez Gene Database, 1031)
Link: http://www.ncbi.nlm.nih.gov/gene/1031
Set type: interacting protein
Association: protein-protein associations from low-throughput or high-throughput protein-protein interaction data
Measurement: association by data aggregation

Genes (40):
TP53 CDKN2B SNU13 PPP2CA CDKN1B QPCTL APLP1 UNC119 CDK6 MAPK10 CCDC90B RBM48 GDF9 AMY2A HSP90AB1 MAPK8 CCND1 DMBT1 CDKN2D RIF1 CDKN2A LRIF1 COPS6 ATM LY96
DRAP1 UBC CDKL3 TRAP1 GOPC CDK13 ATR WDR33 PIGR CDK4 TLE1 CCND3 CDKN1A HSP90AA1 CCND2
